Organism: Mus musculus
Source: Gene Ontology annotations
Aspect: molecular function
Evidence codes: IEA electronic annotation; ISO sequence orthology

Genes annotated directly (1):
- Tdg (thymine DNA glycosylase): enables, IEA; ISO

GO term: G/U mismatch-specific uracil-DNA glycosylase activity
Hydrolyzes mismatched double-stranded DNA and polynucleotides, releasing free uracil and leaving an apyrimidinic (AP) site.
Identifier: GO:0043739
Synonyms: GU mismatch-specific uracil-DNA glycosylase activity; MUG
Parent terms: is a uracil DNA N-glycosylase activity; is a pyrimidine-specific mismatch base pair DNA N-glycosylase activity
